Gene set: negative regulation of monooxygenase activity
Species: Homo sapiens
Database: Harmonizome dataset GO Biological Process Annotations 2023
Description: Any process that stops or reduces the activity of a monooxygenase. (Gene Ontology, GO_0032769)
Link: http://amigo.geneontology.org/amigo/term/GO_0032769
Set type: biological process
Association: gene-biological process associations from curated gene annotations
Measurement: association by literature curation

Genes (8):
GFI1 CYP27B1 GLA ATP2B4 NOSIP CAV3 NFKB1 SNCA
